microRNA set: mir-880
Organism: Rattus norvegicus
Source: miEAA, miRBase Family precursor

microRNAs (1):
- rno-mir-880
